ubiquitin-dependent endocytosis
Sus scrofa, Gene Ontology annotations

Endocytosis of a protein that requires the substrate to be modified by ubiquitination. Several plasma membrane proteins, including cell surface permeases and some receptors, are targeted for internalization by endocytosis, and are thereafter delivered to the vacuole or lysosome, where they are degraded.

Identifier: GO:0070086
Synonyms: ubiquitin-mediated endocytosis
Parent terms: is a endocytosis; is a protein transport; is a protein localization to organelle; is a establishment of protein localization to organelle
Aspect: biological process
Evidence codes: IBA biological aspect of ancestor; IEA electronic annotation

Genes annotated directly (2):
- NEURL1B (neuralized E3 ubiquitin protein ligase 1B): involved in, IBA
- NEURL3 (neuralized E3 ubiquitin protein ligase 3): involved in, IBA

Genes annotated directly: involved in, IEA (4):
- CBL (Cbl proto-oncogene)
- EPS15 (epidermal growth factor receptor pathway substrate 15)
- IL10RA (interleukin 10 receptor subunit alpha)
- LRSAM1 (leucine rich repeat and sterile alpha motif containing 1)
